# PMC9945105-Table4.XLSX-up-Unnamed 0

Organism: Homo sapiens
Source: Enrichr library Rummagene signatures
Set type: gene sets mined from supplementary tables of open-access papers
Resource: https://rummagene.com/

Labelled up (659):
AAMDC, ABCA1, ABHD2, ABLIM3, ACOT9, ACP2, ACSL1, ACSL4, ACTA2, ADAP2, ADCY3, ADGRE2, ADGRE5, ADGRG3, ADM, AFF1, AGFG1, AGPAT3, AGTRAP, AIM2, AKIRIN2, ALDH1A1, ALPK1, ALPL, ANKDD1A,
ANKRD22, ANKRD33, ANKRD34B, ANP32A, ANP32CP, ANXA3, AP5B1, APH1B, APOBR, APOL1, APOL2, APOL3, APOL4, APOL6, AQP9, ARG1, ARG2, ASCL2, ASGR1, ASGR2, ASPHD2, ASPRV1, ATG3, ATG7, ATOX1,
AVL9, B4GALT5, BAK1, BAMBI, BATF2, BAZ1A, BCL2A1, BCL3, BCL6, BEST1, BEX1, BEX2, BEX3, BLVRA, BMX, BOD1L1, BPI, BRI3, BRSK1, BST1, BST2, C1GALT1, C1QA, C1QB, C1QC,
C2, C3AR1, C4BPA, C5, CA4, CACNA1E, CALCOCO2, CALHM6, CAMK2D, CAMP, CARS2, CASP4, CASP5, CBR1, CCDC17, CCR1, CD14, CD151, CD163, CD274, CD300A, CD300C, CD33, CD38, CD40,
CD68, CDA, CDS2, CEACAM1, CEACAM21, CEACAM5, CEACAM6, CEACAM7, CFB, CGAS, CHMP2A, CHMP5, CHSY1, CIITA, CIRSR, CKAP4, CLEC1A, CLEC4A, CLEC4D, CLEC4E, CLEC5A, CMPK2, CMTM5, CNIH4, COL17A1,
CPVL, CREB5, CREG1, CRISPLD2, CSTA, CTDSPL, CTRL, CTSA, CTSD, CXCL10, CXCL16, CXCR1, CYBB, CYBC1, CYSLTR1, DAPP1, DDAH2, DDIAS, DDX60, DENND1A, DESI1, DHRS9, DHX58, DMXL2, DNAJC25,
DNAJC25-GNG10, DOK3, DRAM1, DSC2, DSE, DTX3L, DUSP3, DYNLT1, DYSF, ECE1, EDEM2, EGF, EIF2AK2, EIF4E3, EIF4G3, ELANE, EMILIN2, ENTPD1, EPB41L3, EPSTI1, ERICH1, ERLIN1, ESAM, ETV6, F2RL1,
FAM111A, FAM241A, FAM8A1, FAS, FBXL5, FBXO6, FCER1G, FCGR1A, FCGR1BP, FCGR2A, FCGR3A, FCGR3B, FCN1, FCN2, FFAR2, FGL2, FHIP2A, FLVCR2, FMNL2, FOLR2, FOLR3, FPR1, FRMD3, FYB1, FZD2,
GAB2, GAB4, GADD45B, GADD45G, GALM, GASK1B, GBA1, GBP1, GBP2, GBP3, GBP5, GCH1, GCNT1, GLRX, GM2A, GNA15, GNG10, GNS, GP6, GP9, GPBAR1, GPD2, GPR141, GPR160, GPR65,
GPR84, GRIN3A, GRN, GSDMD, GSTO1, GYG1, H2AC20, H2AC21, H2AJ, H2BC13, H2BC18, H2BC5, H4C1, H4C11, H4C12, H4C13, H4C14, H4C15, H4C16, H4C2, H4C3, H4C4, H4C5, H4C6, H4C8,
H4C9, HCAR2, HCAR3, HDAC4, HEBP1, HELZ2, HK3, HLA-DMA, HLA-DRB1, HLA-DRB3, HLA-DRB4, HLA-DRB5, HOMER2, HORMAD1, HP, HPR, HPSE, HTATIP2, ICAM1, IDO1, IFI27, IFI27L1, IFI27L2, IFI30, IFI35,
IFI44, IFI44L, IFIH1, IFIT1, IFIT1B, IFIT2, IFIT3, IFITM1, IFITM2, IFITM3, IFNAR1, IGFLR1, IGSF6, IL15, IL18R1, IL18RAP, IL1B, IL1RN, IL27, INSL3, IRAK3, IRF1, IRF5, IRF9, ISG15,
ISG20, ITGA2B, ITGB3, ITGB5, ITPRIP, ITPRIPL2, JAK2, JUNB, KCND1, KCNJ15, KCNJ2, KCNMB1, KCTD12, KIAA0319L, KIF1B, KLHDC8B, KPNB1, KPTN, KREMEN1, KYNU, LACTB, LAP3, LCN2, LGALS2, LGALS3BP,
LGALS9, LGALS9B, LGALS9C, LHFPL2, LILRA5, LIMK2, LIN7A, LMNB1, LMO2, LMTK2, LOXL3, LPCAT2, LRG1, LRMDA, LRP1, LRRK2, LTA4H, LTB4R, LTBR, LTF, LY6E, LY96, LYRM1, LYSMD2, LYZ,
MAFB, MAP1A, MARCKS, MARCO, MAX, MAZ, MCEMP1, MCTP1, MEF2A, MEGF9, METTL22, MGAM, MICA, MICALL1, MICB, MICU1, MIIP, MILR1, MLKL, MMP8, MMP9, MMRN1, MNDA, MOB1A, MOV10,
MPO, MR1, MRPL44, MS4A6A, MS4A6E, MSRB1, MSRB2, MT1X, MT2A, MTARC1, MTF1, MTHFD2, MX1, MX2, MXD3, MYBPC3, MYD88, MYL9, MYOF, NABP1, NACC2, NADK, NAGK, NAIP, NAMPT,
NBN, NCF1, NCF1B, NCF1C, NCF2, NCF4, NDN, NDST1, NETO2, NFIL3, NFXL1, NLRC4, NLRC5, NOD2, NPC2, NRGN, NT5C3A, NTNG2, NUB1, NUDT16, OAS1, OAS2, OAS3, OASL, OGFR,
OPLAH, OR52K1, OR52K2, OSCAR, OSM, OTOF, P2RX7, P2RY13, P2RY14, PADI2, PAK2, PARP10, PARP12, PARP14, PARP8, PARP9, PATL1, PCGF5, PDE4B, PEAR1, PF4, PF4V1, PFKFB2, PFKFB3, PGD,
PGLYRP1, PGS1, PHTF1, PIK3AP1, PLA2G7, PLAC8, PLAUR, PLBD1, PLEK, PLEKHO2, PLIN3, PLOD2, PLSCR1, PLXDC2, POLB, POMP, PPP1R3B, PPP1R3D, PROS1, PRR11, PRRG4, PSENEN, PSG1, PSG3, PSG4,
PSG6, PSG7, PSG8, PSG9, PSMB10, PSMB3, PSMB8, PSMB9, PSME1, PSME2, PSTPIP2, PTGS1, PYCARD, PYHIN1, RAB20, RAB24, RAB31, RAB32, RAB33B, RALB, RBCK1, REC8, RELB, RHBDF2, RIGI,
RILPL2, RIPK2, RMI2, RNASE2, RNASE3, RNASEL, RNF13, RNF135, RNF149, RNF19B, RNF213, ROPN1L, RRAS, RSAD2, RTP4, S100A11, SAMD14, SAMD4A, SAMD9L, SAMSN1, SAP30, SAT1, SBNO2, SCARB2, SCO2,
SDSL, SECTM1, SELL, SELP, SEMA4A, SEPTIN4, SERPINA1, SERPINB1, SESTD1, SFT2D1, SH3GLB1, SHISA5, SHTN1, SIAH2, SIGLEC10, SIGLEC11, SIGLEC14, SIGLEC16, SIGLEC5, SIGLEC6, SIL1, SIPA1L2, SLAMF8, SLC16A3, SLC22A16,
SLC22A4, SLC25A44, SLC26A8, SLC2A14, SLC2A3, SLC68A1, SLC6A12, SLC71A2, SLC7A7, SLK, SLPI, SMCHD1, SMCO4, SMPDL3A, SNTB1, SNX10, SNX20, SOCS1, SOCS3, SORT1, SP100, SP110, SP140, SP140L, SPATS2L,
SPOCD1, SPPL2A, SQOR, SRBD1, SRPK1, STAB1, STAT1, STAT2, STK3, STN1, STOML1, STX11, STX3, SUCNR1, SYTL4, TAP1, TAP2, TASL, TCN2, TDP2, TDRD7, TDRD9, TFE3, TFPI, THEMIS2,
TIFA, TIMM10, TIMP2, TJP2, TLR1, TLR2, TLR4, TLR5, TLR7, TLR8, TMC4, TMEM121B, TMEM140, TMEM144, TMEM158, TMEM268, TMEM51, TNFAIP2, TNFAIP6, TNFSF10, TNFSF13, TNFSF13B, TNS3, TOR1B, TPM4,
TRAFD1, TRANK1, TREML1, TRIM21, TRIM25, TSHZ3, TSPAN9, TUT7, TXN, TYMP, TYROBP, UBE2C, UBE2L6, USB1, VAMP3, VAMP5, VCAN, VCPIP1, VNN1, VPS9D1, VRK2, WARS1, WDFY1, WSB1, WSB2,
XAF1, XRN1, ZBP1, ZC3HAV1, ZDHHC12, ZDHHC19, ZMYND15, ZNF438, ZNFX1

Study: PMC9945105
